GO term: negative regulation of protein import into nucleus
Species: Caenorhabditis elegans
Database: Gene Ontology annotations
Description: Any process that stops, prevents, or reduces the frequency, rate or extent of the movement of proteins from the cytoplasm into the nucleus.
Identifier: GO:0042308
Synonyms: down regulation of protein import into nucleus; down-regulation of protein import into nucleus; downregulation of protein import into nucleus; negative regulation of protein import into cell nucleus; negative regulation of protein transport from cytoplasm to nucleus; negative regulation of protein-nucleus import
Parent terms: is a regulation of protein import into nucleus; is a negative regulation of nucleocytoplasmic transport; is a negative regulation of intracellular protein transport; is a negative regulation of protein localization to nucleus
Regulates: negatively regulates protein import into nucleus
Aspect: biological process
Evidence codes: IEA electronic annotation; IMP mutant phenotype

Genes annotated directly (3):
- ftt-2 (14-3-3 domain-containing protein;14-3-3-like protein 2): involved in, IMP (has input yap-1; occurs in hypodermal cell) PMID:23396260
- wts-1 (Serine/threonine-protein kinase WARTS homolog): involved in, IMP (has input yap-1; occurs in hypodermal cell) PMID:23396260; IEA
- zmp-2 (Matrix metalloproteinase-B): involved in, IMP (has input daf-16) PMID:24957743
